GeDiPNet 2023
Organism: Homo sapiens
Source: Enrichr
Each entry lists genes associated with a disease.

Non-24 Hour Sleep-Wake Disorder: AANAT, BHLHE40, CRY1, RORC, NFIL3
Delayed Sleep Phase Syndrome: AANAT, BHLHE40, CRY1, RORC, NFIL3
Epithelioid Hemangioendothelioma: WWTR1, YAP1, IFNA2, CAMTA1, TFE3
Pycnodysostosis: GLRA1, ALDH5A1, GNAL, TOR1A, KMT2B, CTSK, PRKRA, THAP1
Impaired Social Reciprocity: ERCC2, ERCC3, MPLKIP, GTF2E2, GTF2H5, RNF113A
Pica: DEAF1, MAPT, DHPS, TRAF7, ELP2, PSEN1
Hypermagnesemia: SLC12A3, CLDN10, CASR, GNA11, CLCNKB, AP2S1, ALDOB
Incontinentia Pigmenti Achromians: COLEC11, MASP1, KRT14, MITF, MPV17
Inferior Lens Subluxation: BAP1, CYSLTR2, GNA11, GNAQ, SF3B1
Inflammatory Myofibroblastic Tumor: RANBP2, TPM4, TPM3, CLTC, ALK, CARS1
Inflammatory Myopathy: IL1RN, IGHG2, IGHG1, IGKC, TARS1
Horizontal Pendular Nystagmus: MECP2, MT-ATP6, NUP62, CNGB3, LRP5, ADAR
Disorder Of Sex Development: LHCGR, AKR1C2, HSD17B3, AKR1C1, AKR1C3
Multiple Synostoses Syndrome: FGF9, GDF5-AS1, NOG, DMP1, GDF5, GDF6
Congenital Glaucoma: ADAMTSL1, TEK, CYP1B1, MYOC, LTBP2
Intestinal Atresia: CHRM3, STPG4, SIN3A, ITGB4, TTC7A, ITGA6, ERGIC1
Joubert Syndrome With Oculorenal Defect: TMEM138, TMEM237, TMEM216, CC2D2A, CEP290, ZNF423, TMEM231
Smith-Magenis Syndrome: RAI1, DEAF1, IQSEC2, FLII, SMS
Pigmented Nodular Adrenocortical Disease: CYCTP, PRKAR1A, PDE11A, PDE8B, PRKACA
Hypomaturation Amelogenesis Imperfecta: SLC24A4, GPR68, WDR72, KLK4, ODAPH, MMP20, AMELX
Hydrometrocolpos: MKKS, BBS2, WT1, DYNC2LI1, BBS4, GLI3
Iron Overload: TF, FTH1, CYBRD1, HAMP, SLC40A1, CP, BMP6
Fetal Cerebral Ventriculomegaly: CCDC88C, THAS, CCND2, SIN3A, HYDIN, CRPPA, IFT122
Angiofibroma: CDKN2C, CDKN1B, CDKN1A, CDKN2B, TSC2, TSC1, MEN1
Isolated Microphthalmia-Anophthalmia-Coloboma: SOX2, SIX6, ALDH1A3, GDF3, RAX, OTX2, VSX2
Erythroid Hyperplasia: CDAN1, GLRX5, PUS1, ERBB3, KLF1, CDIN1
Jackknife Seizures: POMC, HSD17B4, CRH, TSC2, TSC1, UPB1
Congenital Lipodystrophy: CAVIN1, HNRNPUL2-BSCL2, AGPS, CAV1, FOS, PPARG, AGPAT2, BSCL2
Joubert Syndrome With Ocular Defect: AHI1, INPP5E, CEP120, CEP41, MKS1
Junctional Epidermolysis Bullosa: GALK1, COL17A1, LAMA3, LAMB3, ITGB4, ITGA3, LAMC2
Junctional Epidermolysis Bullosa Gravis Of Herlitz: MIR4260, LAMA3, LAMB3, ITGB4, LAMC2
Junctional Split: LAMA3, LAMB3, ITGB4, LAMC2, ITGA6, PLEC
Wagner Syndrome: COL2A1, VCAN, WT1, VCAN-AS1, PAX6
Kabuki Syndrome: RAP1A, RAP1B, KMT2A, KMT2D, KDM6A
Keratoma: CAT, KEAP1, MPO, NFE2L2, TP53
Keratosis: CAT, KEAP1, MPO, NFE2L2, TP53
Keratosis Blennorrhagica: CAT, KEAP1, MPO, NFE2L2, TP53
Granulomatous Disease: CYBC1, NCF2, NCF4, NCF4-AS1, NCF1, SMG7
CACH Syndrome: EIF2B5, EIF2B4, EIF2B3, EIF2B2, EIF2B1
Talipes Equinovalgus: ESCO2, TNNT3, B3GAT3, FLNB, GDF5, CHST3
